microRNA set: CCGGAGC
Species: Homo sapiens
Database: miEAA, miRBase Seed family mature

microRNAs (1):
hsa-miR-1203
